flavonoid binding (GO:0097243)
Mus musculus, miEAA, GO Annotations indirect mature

microRNAs (1):
mmu-miR-340-5p
